ERF4 (AT3G15210)
Arabidopsis thaliana, AGRIS AtRegNet

Confirmed direct targets, PMID 25533953 (6):
- C4H (cinnamate-4-hydroxylase)
- IRX6 (COBRA-like extracellular glycosyl-phosphatidyl inositol-anchored protein family)
- BGLU46 (beta glucosidase 46)
- PHV (Homeobox-leucine zipper family protein / lipid-binding START domain-containing protein)
- VND7 (vascular related NAC-domain protein 7)
- IRX9 (Nucleotide-diphospho-sugar transferases superfamily protein)
